Organism: Homo sapiens
Source: Probes & Drugs

Targets (6):
- PDE5A (phosphodiesterase 5A): inhibitor; biochemical pActivity 4.64
- PDE4B (phosphodiesterase 4B): biochemical pActivity 5.2
- PDE4C (phosphodiesterase 4C): biochemical pActivity 5.2
- ADORA1 (adenosine A1 receptor): inhibitor; biochemical pActivity 6.77
- PDE4A (phosphodiesterase 4A): biochemical pActivity 5.8; cellular pActivity 6.04
- PDE4D (phosphodiesterase 4D): biochemical pActivity 5.2

Compound: CIPAMFYLLINE
